ZDHHC21 (Homo sapiens): relations recorded in MSigDB transcription factor motif sets

ZDHHC21 has its expression controlled by ALX1; ESRRA; NFE2L1; NR1H4; RORA; SF1; TRAF4; VSX1.